GO term: regulation of chemokine (C-X-C motif) ligand 2 production
Species: Gallus gallus
Database: Gene Ontology annotations
Description: Any process that modulates the frequency, rate or extent of chemokine (C-X-C motif) ligand 2 production.
Identifier: GO:2000341
Synonyms: regulation of CXCL2 production; regulation of MIP-2 production; regulation of MIP2 production; regulation of SCYB2 production
Parent terms: is a regulation of chemokine production
Regulates: regulates chemokine (C-X-C motif) ligand 2 production
Child terms with annotated genes: negative regulation of chemokine (C-X-C motif) ligand 2 production (1); positive regulation of chemokine (C-X-C motif) ligand 2 production (4)
Aspect: biological process
Evidence codes: IEA electronic annotation

Genes annotated directly (1):
- FOXP1 (forkhead box P1): involved in, IEA

Further genes annotated to more specific terms (5):
- A0A8V0YHD2
- CD74 (CD74 molecule)
- MIF (macrophage migration inhibitory factor)
- TIRAP (TIR domain containing adaptor protein)
- TLR4 (toll like receptor 4)
